congenital myasthenic syndrome 22
Danio rerio, Alliance of Genome Resources disease annotations

A congenital myasthenic syndrome characterized by neonatal hypotonia, neonatal feeding problems, and nasal dysarthria and that has material basis in homozygous or compound heterozygous mutation in the PREPL gene on chromosome 2p21.

Identifier: DOID:0080587
Synonyms: CMS22; PREPL DEFICIENCY
Parent terms: is a autosomal recessive disease; is a congenital myasthenic syndrome
Evidence codes: IEA electronic annotation

Associated genes (1):
- prepl (prolyl endopeptidase like): implicated via orthology, IEA based on PREPL (Hsa)
